Organism: Danio rerio
Source: ZFIN single-gene phenotypes, by affected structure or process
Aspect: biological process

Genes whose perturbation gives this phenotype (27):
- unm_t30844: (quality) unm_t30844<t30844> (TU) ZDB-PUB-060606-1
- unm_t30487: (quality) unm_t30487<t30487> (TU) ZDB-PUB-060606-1
- unm_t30392: (quality) unm_t30392<t30392> (TU) ZDB-PUB-060606-1
- unm_t30583: (quality) unm_t30583<t30583> (TU) ZDB-PUB-060606-1
- unm_t30566: (quality) unm_t30566<t30566> (TU) ZDB-PUB-060606-1
- unm_t30650: (quality) unm_t30650<t30650> (TU) ZDB-PUB-060606-1
- unm_t31016: (quality) unm_t31016<t31016> (TU) ZDB-PUB-060606-1
- unm_t31376: (quality) unm_t31376<t31376> (TU) ZDB-PUB-060606-1
- unm_t31427: (quality) unm_t31427<t31427> (TU) ZDB-PUB-060606-1
- unm_t31416: (quality) unm_t31416<t31416> (TU) ZDB-PUB-060606-1
- unm_t31425: (quality) unm_t31425<t31425> (TU) ZDB-PUB-060606-1
- unm_t31115: (quality) unm_t31115<t31115> (TU) ZDB-PUB-060606-1
- unm_t30649: (quality) unm_t30649<t30649> (TU) ZDB-PUB-060606-1
- unm_t31188: (quality) unm_t31188<t31188> (TU) ZDB-PUB-060606-1
- unm_t30640: (quality) unm_t30640<t30640> (TU) ZDB-PUB-060606-1
- unm_t30581: (quality) unm_t30581<t30581> (TU) ZDB-PUB-060606-1
- unm_t31089: (quality) unm_t31089<t31089> (TU) ZDB-PUB-060606-1
- unm_t31187: (quality) unm_t31187<t31187> (TU) ZDB-PUB-060606-1
- unm_t31426: (quality) unm_t31426<t31426> (TU) ZDB-PUB-060606-1
- unm_t30648: (quality) unm_t30648<t30648> (TU) ZDB-PUB-060606-1
- unm_t31091: (quality) unm_t31091<t31091> (TU) ZDB-PUB-060606-1
- unm_t30902: (quality) unm_t30902<t30902> (TU) ZDB-PUB-060606-1
- unm_t30582: (quality) unm_t30582<t30582> (TU) ZDB-PUB-060606-1
- unm_t31417: (quality) unm_t31417<t31417> (TU) ZDB-PUB-060606-1
- unm_t31475: (quality) unm_t31475<t31475> (TU) ZDB-PUB-060606-1
- unm_t30389: (quality) unm_t30389<t30389> (TU) ZDB-PUB-060606-1
- unm_t31053: (quality) unm_t31053<t31053> (TU) ZDB-PUB-060606-1

Phenotype: insulin processing
The formation of mature insulin by proteolysis of the precursor preproinsulin. The signal sequence is first cleaved from preproinsulin to form proinsulin; proinsulin is then cleaved to release the C peptide, leaving the A and B chains of mature insulin linked by disulfide bridges.
Identifier: GO:0030070
Parent terms: is a peptide hormone processing; is a insulin metabolic process
